Organism: Homo sapiens
Source: miEAA, NPInter mature

microRNAs (10):
hsa-miR-139-3p hsa-miR-196b-3p hsa-miR-29a-5p hsa-miR-29b-2-5p hsa-miR-30b-3p hsa-miR-30d-3p hsa-miR-30e-3p hsa-miR-369-3p hsa-miR-379-3p hsa-miR-9-5p

microRNA set: NONHSAG032148
